Phenotype: chemical compound accumulation: decreased (chromium trioxide)
Species: Saccharomyces cerevisiae S288C
Database: Saccharomyces Genome Database phenotype annotations
Parent terms: is a chemical compound accumulation: decreased

Genes whose perturbation gives this phenotype (3):
- CKA1 (casein kinase 2 catalytic subunit CKA1): null, homozygous diploid, intracellular chromium content is 16% lower than wt at 16 hr PMID:27146641
- CKB1 (casein kinase 2 regulatory subunit CKB1): null, homozygous diploid, intracellular chromium content is 24% lower than wt at 16 hr PMID:27146641
- CKB2 (casein kinase 2 regulatory subunit CKB2): null, homozygous diploid, intracellular chromium content is 48% lower than wt at 16 hr PMID:27146641
